# phosphatidylcholine biosynthetic process (GO:0006656)

Organism: Saccharomyces cerevisiae
Source: YeastEnrichr library GO Biological Process 2018
Set type: genes annotated to a Gene Ontology biological process

Genes (12):
- CHO2 (phosphatidylethanolamine N-methyltransferase)
- CKI1 (bifunctional choline kinase/ethanolamine kinase CKI1)
- CPT1 (diacylglycerol cholinephosphotransferase)
- EKI1 (bifunctional choline kinase/ethanolamine kinase EKI1)
- EPT1 (bifunctional diacylglycerol cholinephosphotransferase/ethanolaminephosphotransferase)
- GPC1 (glycerophosphocholine acyltransferase)
- KAP95 (karyopherin beta)
- OPI3 (bifunctional phosphatidyl-N-methylethanolamine N-methyltransferase/phosphatidyl-N-dimethylethanolamine N-methyltransferase)
- PCT1 (choline-phosphate cytidylyltransferase)
- PSD1 (phosphatidylserine decarboxylase 1)
- PSD2 (phosphatidylserine decarboxylase 2)
- SAH1 (adenosylhomocysteinase)
